Gene set: West nile virus
Species: Homo sapiens
Database: Enrichr library Rare Diseases AutoRIF Gene Lists
Set type: genes associated with a disease
Resource: https://amp.pharm.mssm.edu/geneshot/

Genes (103):
- ABO (ABO, alpha 1-3-N-acetylgalactosaminyltransferase and alpha 1-3-galactosyltransferase)
- ACE (angiotensin I converting enzyme)
- AFP (alpha fetoprotein)
- APC (APC regulator of Wnt signaling pathway)
- APCS (amyloid P component, serum)
- AXL (AXL receptor tyrosine kinase)
- C3 (complement C3)
- C6 (complement C6)
- CAPS (calcyphosine)
- CASP1 (caspase 1)
- CASP3 (caspase 3)
- CASP8 (caspase 8)
- CCL2 (C-C motif chemokine ligand 2)
- CCL3 (C-C motif chemokine ligand 3)
- CCL4 (C-C motif chemokine ligand 4)
- CCL5 (C-C motif chemokine ligand 5)
- CCR2 (C-C motif chemokine receptor 2)
- CCR5 (C-C motif chemokine receptor 5)
- CD19 (CD19 molecule)
- CD4 (CD4 molecule)
- CD40 (CD40 molecule)
- CD46 (CD46 molecule)
- CD69 (CD69 molecule)
- CD80 (CD80 molecule)
- CD86 (CD86 molecule)
- CHIA (chitinase acidic)
- CPE (carboxypeptidase E)
- CRP (C-reactive protein)
- CXCL1 (C-X-C motif chemokine ligand 1)
- CXCL10 (C-X-C motif chemokine ligand 10)
- CXCR3 (C-X-C motif chemokine receptor 3)
- CXCR4 (C-X-C motif chemokine receptor 4)
- DDT (D-dopachrome tautomerase)
- DROSHA (drosha ribonuclease III)
- EFS (embryonal Fyn-associated substrate)
- FAS (Fas cell surface death receptor)
- FOXP3 (forkhead box P3)
- FURIN (furin, paired basic amino acid cleaving enzyme)
- GALE (UDP-galactose-4-epimerase)
- GAN (gigaxonin)
- HLA-A (major histocompatibility complex, class I, A)
- HP (haptoglobin)
- ICAM1 (intercellular adhesion molecule 1)
- IFIH1 (interferon induced with helicase C domain 1)
- IFIT2 (interferon induced protein with tetratricopeptide repeats 2)
- IFITM1 (interferon induced transmembrane protein 1)
- IFITM2 (interferon induced transmembrane protein 2)
- IFITM3 (interferon induced transmembrane protein 3)
- IFNAR1 (interferon alpha and beta receptor subunit 1)
- IL10 (interleukin 10)
- IL17C (interleukin 17C)
- IL6 (interleukin 6)
- IRF3 (interferon regulatory factor 3)
- IRF7 (interferon regulatory factor 7)
- ISG15 (ISG15 ubiquitin like modifier)
- KDR (kinase insert domain receptor)
- KIT (KIT proto-oncogene, receptor tyrosine kinase)
- KY (kyphoscoliosis peptidase)
- LBP (lipopolysaccharide binding protein)
- MAK (male germ cell associated kinase)
- MAL (mal, T cell differentiation protein (MAL blood group))
- MARCO (macrophage receptor with collagenous structure)
- MARS1 (methionyl-tRNA synthetase 1)
- MAVS (mitochondrial antiviral signaling protein)
- MBP (myelin basic protein)
- MIA (MIA SH3 domain containing)
- MSC (musculin)
- MSN (moesin)
- MTOR (mechanistic target of rapamycin kinase)
- MX1 (MX dynamin like GTPase 1)
- MYD88 (MYD88 innate immune signal transduction adaptor)
- OAS1 (2'-5'-oligoadenylate synthetase 1)
- OAS2 (2'-5'-oligoadenylate synthetase 2)
- OASL (2'-5'-oligoadenylate synthetase like)
- PALM (paralemmin)
- PIP (prolactin induced protein)
- POLE (DNA polymerase epsilon, catalytic subunit)
- POR (cytochrome p450 oxidoreductase)
- PRKN (parkin RBR E3 ubiquitin protein ligase)
- PRNT (prion locus lncRNA, testis expressed)
- REN (renin)
- RHO (rhodopsin)
- RIGI (RNA sensor RIG-I)
- SARS1 (seryl-tRNA synthetase 1)
- SOCS1 (suppressor of cytokine signaling 1)
- SP4 (Sp4 transcription factor)
- SRI (sorcin)
- STAR (steroidogenic acute regulatory protein)
- STAT1 (signal transducer and activator of transcription 1)
- STAT2 (signal transducer and activator of transcription 2)
- TAT (tyrosine aminotransferase)
- TBK1 (TANK binding kinase 1)
- TERT (telomerase reverse transcriptase)
- TLE5 (TLE family member 5, transcriptional modulator)
- TLR3 (toll like receptor 3)
- TLR4 (toll like receptor 4)
- TLR7 (toll like receptor 7)
- TNF (tumor necrosis factor)
- TRAF3 (TNF receptor associated factor 3)
- TYK2 (tyrosine kinase 2)
- TYR (tyrosinase)
- UBC (ubiquitin C)
- XRN1 (5'-3' exoribonuclease 1)
